microRNA set: MyD88-dependent toll-like receptor signaling pathway (GO:0002755)
Species: Mus musculus
Database: miEAA, GO Annotations indirect mature

microRNAs (26):
- mmu-miR-27a-3p
- mmu-miR-669c-3p
- mmu-miR-466o-3p
- mmu-miR-362-3p
- mmu-miR-466q
- mmu-miR-329-3p
- mmu-miR-19b-3p
- mmu-miR-489-3p
- mmu-miR-466b-3p
- mmu-miR-1a-3p
- mmu-miR-31-5p
- mmu-miR-466p-3p
- mmu-let-7e-5p
- mmu-miR-3097-5p
- mmu-miR-466c-3p
- mmu-miR-5627-5p
- mmu-miR-466f-3p
- mmu-miR-467f
- mmu-miR-150-5p
- mmu-miR-466m-3p
- mmu-miR-425-5p
- mmu-miR-203-3p
- mmu-miR-7017-5p
- mmu-miR-124-3p
- mmu-miR-1b-5p
- mmu-miR-182-5p
